Organism: Homo sapiens
Source: Orphanet rare diseases and associated genes

Associated genes (1):
- ATIC (5-aminoimidazole-4-carboxamide ribonucleotide formyltransferase/IMP cyclohydrolase): disease-causing germline mutation(s), PMID:15114530

Disease: AICA-ribosiduria
A rare and severe inborn metabolic disease characterized clinically by the association of severe-to-profound neurodevelopmental impairment, severe visual impairment, ante-postnatal growth impairment, severe scoliosis and, frequently, early-onset epilepsy.
Identifier: ORPHA:250977
Parent terms: is a Disorder of purine metabolism; is a Neurometabolic disease; is a Rare syndromic intellectual disability without multiple congenital anomalies/dysmorphic syndrome; is a Rare disorder with progressive predominantly chorioretinal disorder as a major feature
